Gene set: syntaxin-1 binding
Species: Homo sapiens
Database: Harmonizome dataset GO Molecular Function Annotations 2025
Description: Interacting selectively and non-covalently with the SNAP receptor syntaxin-1. (Gene Ontology, GO_0017075)
Link: http://amigo.geneontology.org/amigo/term/GO:0017075
Set type: molecular function
Association: gene-molecular function associations from curated gene annotations
Measurement: association by literature curation

Genes (16):
DAPK1 LRRK2 NSF PRRT2 SNAP25 SNPH STXBP1 STXBP2 STXBP3 STXBP5 SYT1 UNC13A UNC13B UNC13C VAMP2 VAMP3
